Organism: Homo sapiens
Source: ChEA3 tissue library, retina
Content: genes co-expressed with the factor in samples of this tissue

Co-expressed genes (300):
KCTD9P5, RP11-381O7.3, HCAR1, ZNF716, SNX18P3, SLC5A4, ZNF674, CASP8, SPDYE16, SLC9A2, CFAP144P1, NR6A1, TLR2, CLUHP8, RHEX, CCDC198, ASCC1, CTD-2258A20.3, SLFN13, RP11-574E24.3, HNRNPA1P3, SMIM12, STAG3L3, GTF2IP13, CCDC200,
PAX9, GTF2IP5, RP11-294O2.1, HERC2P4, HLA-DPB2, SPDYE11, RP11-64D22.5, RP11-247I13.6, NSUN4, APOBEC3G, RP11-98J23.1, RP11-417N10.5, PSMA2P2, TMEM40, NKAPP1, PSORS1C1, OR2A9P, AL353898.1, ZNF114, MTND1P5, RP11-52B19.10, LAMP3, LAT2, XXBAC-BPG299F13.16, RP11-270B14.1,
ADAP2, WNT7A, ENDOU, AL354822.1, RPL31P47, TAAR5, RBM22P5, AC007875.2, RP11-144M17.1, RP4-775C13.2, SPANXN1, MTND5P5, CA1, TNFSF15, NBPF5P, SPDYE3, DUXAP9, SRGAP1, MTND5P2, RPS27P18, PLEKHS1, KRTAP15-1, MTND6P11, NOS2P3, ENTPD5,
OR1D2, RPL5P7, ALOX12P2, MTCO3P9, MTND5P23, RP11-557C9.1, SPATA31B1P, NUGGC, RP11-583F24.7, CCDC83, RP11-665E10.5, CRACR2A, HAO1, RPL12P45, TMC3, CCL28, BRDT, RPS12P27, RP11-313I2.10, RP11-236F9.2, IGFN1, ZSWIM5P3, RP3-399J4.4, TFPI, TSPY8,
RPL39P28, OR4K15, AC092601.1, AADACL3, RP11-849H4.2, RP11-153I24.5, BMS1P22, CPHL1P, SOD2, MTND4LP31, ZNF233, FETUB, CUBNP3, OPN5, MTND2P11, GP2, PTPN3, GTF2IP20, POU5F1P2, RP3-369A17.2, RP13-726E6.2, APOL6, ART2BP, IYD, COL11A2P1,
OR5D13, FBXW10, OR5H6, CLEC17A, PRAMEF19, NANOGP1, TGM7, HLA-DRB9, ZDHHC14, RP11-508N22.9, OR4Q2, HSD3BP3, MOGAT2, RP11-736K12.1, ACP7, PTGES3L, RP11-474O21.2, C18orf63, FAM166AP1, LRRK1, WFDC6, MTCYBP5, OR7D2, KLKP1, ASB18,
ZNF26, OR2A1, ATP6V0E1P4, KIR3DL1, ADGRD2, PRNT, GUCY1B2, AC004076.7, IGHV3-41, RP11-728D14.6, AC144838.2, DCSTAMP, GUCY2GP, TAF8, LILRA1, MAS1, FAR2P4, TREML1, TUBBP11, RP11-10F11.2, RP11-1217F2.21, OR8B2, POTED, SFI1, INSL4,
C1orf87, CHP2, PRAMEF27, MCOLN3, RP1-43O17.2, RP13-526J3.1, RP1-209B9.2, OR4A18P, PLA2G2C, OR7G3, RP4-809F18.1, IGLCOR22-2, SPDYE10, RP11-255B23.1, MTO1, TMEM106A, RP11-1037D22.1, TBC1D8, GOLGA6L16P, PATE2, TAS2R7, LILRB3, NPIPB4, CARINH, AGXT,
PYHIN1, TMCO5A, MTND6P25, IL12RB2, WDFY4, OR52Z1, SH2D3A, REDIC1, RP11-249L12.1, CAPN11, SACK1F, RP11-686D22.10, TG, C5orf22, MTCO3P18, MAPK6P2, RP11-324J13.3, RP4-675G8.3, PCSK5, GOLGA2P5, TMEM154, KIR2DS4, KIR3DL3, CST5, AC069513.1,
PRSS22, AQP7, OR10D4P, OR8B8, SLFN14, CFAP107, ZNF813, CLDN16, PEX26, AC004022.8, MTND4P11, RP11-814E24.1, TRIM38, FAM231D, CYP4F12, CMC2, FKBP6, UPB1, ANKRD62, SPATA31D5P, HOXB13, CTSW, MIA2, MTND5P24, VNN1,
OR51A3P, FAM197Y3, MTCO3P11, FCRL3, CCR2, MTND2P12, FCGR1BP, NPAP1P3, RP11-1072N2.4, SCN10A, MTND2P18, GAPDHP47, SYTL1, USP17L2, CYP2A7, OR2B8, DNM1P51, MORC1, CFLAR, ANKRD13C-DT, RP5-1068H6.1, MAGEA10, APOBEC3D, HNRNPA1P45, RP11-427E4.1,
DTHD1, CSF2RA, AC008132.13, GARIN2, IFNWP15, PRDM7, RPS20P1, TMEM174, MTND5P27, PIWIL3, POC1B, C22orf42, RNASE13, BNIP3P7, FGD2, CYB5R5, CYP4A11, RP11-536P16.3, CFAP57, MYO1A, MIA, RP11-1006G14.5, FUT1, OR9H1, SH2D6

Transcription factor: WT1 (WT1 transcription factor)
